# TFIIIC-class transcription factor complex binding

Organism: Gallus gallus
Source: Gene Ontology annotations
Aspect: molecular function
Evidence codes: IEA electronic annotation

Binding to a general RNA polymerase III transcription factor belonging to the TFIIC complex, one of the factors involved in formation of the preinitiation complex (PIC) by RNA polymerase III.

Genes annotated directly (1):
- MTOR (mechanistic target of rapamycin): enables, IEA

Identifier: GO:0001156
Synonyms: TFIIIC-class transcription factor binding
Parent terms: is a RNA polymerase III general transcription initiation factor binding
